Organism: Drosophila melanogaster
Source: Gene Ontology annotations
Aspect: molecular function
Evidence codes: IBA biological aspect of ancestor; IDA direct assay; IEA electronic annotation; ISS sequence or structural similarity; NAS non-traceable author statement; TAS traceable author statement

Genes annotated directly (16):
- bib (big brain): enables, IDA PMID:11923418
- Ca-alpha1T (Ca[2+]-channel protein alpha[[1]] subunit T): enables, IEA
- CG42638 (uncharacterized protein): enables, IDA PMID:24375408; IEA; ISS
- CG42685 (uncharacterized protein): contributes to, IBA
- Grd (Glycine receptor): enables, IDA PMID:15148245
- na (narrow abdomen): enables, IEA; IBA
- NaCP60E (Na channel protein 60E): enables, IEA
- para (paralytic): enables, IEA
- Porin2 (Porin2): enables, IDA (part of mitochondrial transmembrane transport) PMID:15054101
- pyx (pyrexia): enables, IDA PMID:15731759
- TrpA1: enables, IDA PMID:12815418
- Trpgamma: enables, IDA PMID:10896160; IDA PMID:16901908; IEA
- trpl (transient receptor potential-like): enables, IDA PMID:10896160; TAS PMID:11707492; IEA
- Trpm: enables, IBA
- Trpml: enables, IDA PMID:24375408; IEA; ISS
- unc80 (uncoordinated 80): enables, ISS; IBA

Genes annotated directly: enables, ISS (5):
iav nan nompC Pkd2 wtrw

Complexes and other annotated entities (1):
- Sodium leak channel complex: enables, NAS PMID:24223770

Further genes annotated to more specific terms (162):
CngB, Or22a, stol, CG30379, Irk3, CngA, CG16868, Shab, GluRIID, Recs1, CG10864, zyd, ATPsynD, Or7a, Nmda1, ATPsynCF6, ATPsyngamma, Nckx30C, Nach, nAChRalpha7, Ork1, trp, ppk13, ppk16, brv2,
ATPsynG, ppk28, GluRIIA, nAChRalpha4, KaiR1D, ppk17, Itpr, sun, Or98a, ATPsynGL, MCU, ppk29, CG10470, ATPsynB, ATPsynE, CG1688, Lfg, stj, SLO2, Task7, Or35a, knon, brv1, ppk12, ppk27,
Task6, CG42594, slo, rpk, KCNQ, GluRIIE, CG43155, CG12061, fwe, ppk23, galene, Gr43a, ppk9, OtopLa, pain, nAChRbeta2, ppk22, Ih, ppk31, CG11155, Orco, nAChRalpha3, ATPsyndelta, tipE, ppk18,
ATPsynbetaL, CG42260, Ca-beta, CG4239, Ca-Ma2d, CG2076, Orai, Mics1, ppk21, Irk2, ppk30, Irk1, ppk7, Shal, ppk19, ppk24, RyR, ppk6, ppk10, CG33673, sei, GluRIA, nAChRalpha2, Cngl, Or94b,
CG15459, CG33061, Pzl, ppk8, eag, CG15458, CG17167, Piezo, mt:ATPase6, Or10a, ATPsynepsilonL, OtopLb, ppk15, Grik, Shaw, CG42340, ppk14, ppk3, ATPsynbeta, ATPsynCF6L, OtopLc, nAChRalpha5, NtR, BI-1, cac,
ppk26, Ca-alpha1D, ATPsynF, ppk, blw, ATPsynO, nAChRalpha1, ppk20, Ir76b, Hk, CG1090, nAChRbeta3, Neb-cGP, Shawl, ppk11, EMRE, brv3, nAChRbeta1, ATPsynC, CG17300, CG34396, nAChRalpha6, CG34430, Or71a, Sh,
Ekar, Elk, GluRIIB, mt:ATPase8, GluRIIC, subdued, SK, ppk5, clumsy, sand, ppk25, Tmem63

GO term: monoatomic cation channel activity
Enables the energy-independent facilitated diffusion of a monoatomic cation through a transmembrane aqueous pore or channel.
Identifier: GO:0005261
Synonyms: cation diffusion facilitator activity
Parent terms: is a monoatomic ion channel activity; is a monoatomic cation transmembrane transporter activity
Child terms with annotated genes: calcium channel activity (56); potassium channel activity (39); sodium channel activity (46); proton channel activity (27); voltage-gated monoatomic cation channel activity (35); temperature-gated cation channel activity (1); ligand-gated monoatomic cation channel activity (83); mechanosensitive monoatomic cation channel activity (9)
